# PMC7882969 F2

Organism: Homo sapiens
Source: Enrichr library PFOCR Pathways 2023
Set type: genes read from a pathway figure of a published paper
Resource: https://pfocr.wikipathways.org/

Genes (11):
- APC (APC regulator of Wnt signaling pathway)
- AR (androgen receptor)
- CYP11A1 (cytochrome P450 family 11 subfamily A member 1)
- CYP17A1 (cytochrome P450 family 17 subfamily A member 1)
- GSK3B (glycogen synthase kinase 3 beta)
- HSD3B1 (hydroxy-delta-5-steroid dehydrogenase, 3 beta- and steroid delta-isomerase 1)
- HSD3B2 (hydroxy-delta-5-steroid dehydrogenase, 3 beta- and steroid delta-isomerase 2)
- INSR (insulin receptor)
- MAK (male germ cell associated kinase)
- STAR (steroidogenic acute regulatory protein)
- WNT4 (Wnt family member 4)

Study: PMC7882969
